abnormality of the cerebral cortex
Homo sapiens, Harmonizome dataset HPO Gene-Disease Associations

An abnormality of the cerebral cortex. (Human Phenotype Ontology, HP_0002538)

Link: http://compbio.charite.de/hpoweb/showterm?id=HP:0002538
Set type: phenotype
Association: gene-phenotype associations by mapping disease genes to disease phenotypes
Measurement: association by data aggregation

Genes (99):
DHCR7, TSC2, TUFM, BMPER, IBA57, OCLN, PC, KIF2A, PEX13, FKRP, ACTG1, GRIP1, POMT2, FIG4, FRAS1, TUBA8, POMK, POMGNT2, ETFDH, CPAP, TUBA1A, SRPX2, RXYLT1, MLYCD, FH,
PEX1, FTO, CRPPA, ASPM, VPS33B, COL18A1, PEX10, HSD17B4, CCND2, DCHS1, SF3B4, ETFB, RTTN, GLI2, RELN, LAMA2, PHGDH, BRAF, NSDHL, DYNC1H1, DCX, SNAP29, CPT2, ACTB, CCBE1,
PIK3R2, MCPH1, VLDLR, ASNS, PIK3CA, FOXG1, ATR, NEK1, B3GALNT2, RAB3GAP2, HYLS1, ARX, FKTN, ERCC1, CEP152, ARHGAP31, POMT1, POMGNT1, TBC1D20, AKT3, CDK5RAP2, ADGRG1, NDE1, VTI1A, TSC1,
PAFAH1B1, CASK, VIPAS39, SRD5A3, ATP6V0A2, RNU4ATAC, WDR62, RECQL4, DOCK6, MECP2, FREM2, KIFBP, ETFA, OFD1, GPSM2, TUBB3, TUBB2B, RAB18, LARGE1, TUBB, NFIX, RMND1, KIF5C, B3GNT1
